Relations of Homo sapiens SLMAP in MSigDB transcription factor motif sets, through Pathway Commons

SLMAP has its expression controlled by FOXO4; MEF2A; PITX2; STAT4.